circadian sleep/wake cycle process
Sus scrofa, Gene Ontology annotations

A behavioral process involved in the cycle from wakefulness through an orderly succession of sleep states and stages that occurs on an approximately 24 hour rhythm.

Identifier: GO:0022410
Parent terms: is a circadian behavior; part of circadian sleep/wake cycle
Child terms with annotated genes: circadian sleep/wake cycle, sleep (1)
Aspect: biological process
Evidence codes: IEA electronic annotation

Genes annotated directly (1):
- HCRTR2 (hypocretin receptor 2): involved in, IEA

Further genes annotated to more specific terms (1):
- PLN (phospholamban)
